Organism: Mus musculus
Source: MSigDB 2026.2.Mm, Mammalian Phenotype Ontology

Members (201):
Slc25a13, Gna11, Mapk8ip1, Lgals3, Scp2, Hsd3b7, Il10, Adipor2, Sis, Hint2, Prox1, Kmt2b, C2cd5, Pon3, Atp10a, Adipor1, Opa3, Prkcd, Foxa2, Pgrmc1, Dgat2, Ppard, C1qtnf1, Ralgapa1, Hmgcs2,
Cebpa, Serac1, Trim37, Acsm3, Ccny, Nadk2, Prkar2b, Ffar1, Gpr45, Sirt3, Stard10, Plin5, Hmgcr, Creb3, Ccdc92, Cd36, Gpr61, Mttp, Nr2c2, Prlh, Hrh1, Osmr, Ces1d, Acot12, Scd2,
Itprid2, Mir122, Abhd5, Gucy2c, Gys2, Slc5a10, Fads2, Zbtb22, Adipoq, Chka, Arv1, Ffar4, Ppargc1b, Fabp1, Bmal1, Ffar3, G0s2, C1qtnf5, Ptpn11, Dgat1, Ncoa5, Mlxipl, Gpr12, Akt1, G6pc1,
Lep, Dbi, Tlr4, Lpin1, Cbl, Steap4, Khk, Sik3, Lncenc1, Mecp2, Slc25a24, Slc13a5, Ercc1, Wdfy2, Crbn, Igf2bp2, Agpat2, Ncoa3, Pnpla7, Tm6sf2, Iigp1c, Pnpla2, Pex11a, Lipi, Foxo1,
Hkdc1, Gramd1c, Srebf1, Cdkal1, Ces1g, Abhd15, Prkab1, Acot13, Lrp6, Retn, C1qtnf2, Mtarc1, Ces2a, Slc22a18, Nr0b2, Pnpla8, Cpt1c, Sertad2, Foxo6, Hacl1, Hif1an, Abcg1, Kif12, Plaat3, Prdx5,
Bscl2, Serpine1, Nr1d1, Nlrp3, Akr1b7, C1qtnf9, Hsd17b13, Mgll, Mtfmt, Agrp, Negr1, Plaat1, Gprc6a, Ccdc3, Plin2, Nwd1, Lmna, Abhd6, Ldlr, Fhip2b, Slc25a47, Ppargc1a, Enho, Sirt7, Sidt2,
Mc4r, Acacb, Tmem68, Lpin2, Helz2, Jund, Kbtbd2, Akt2, Iars1, Slc27a5, Gatm, Or4m1, Cxcl14, Ilrun, Ppa1, Sesn2, Cav1, Lipe, Scd1, Cyth3, Socs2, Mpzl3, Cyp27a1, Nr1h4, Nr3c1,
Serpina12, Epm2a, Egr1, Pank1, Phkb, Bco2, Pex1, Lcn2, Lyplal1, Fgf21, Pparg, C1qtnf12, Sra1, Ins2, Rgn, Pnpla3, Thrb, Fgl1, Pck1, Lepr, Orm2, 2010003K11Rik, Apoc1, Gpam, Sox17,
Lipa

Gene set: MP_ABNORMAL_LIVER_TRIGLYCERIDE_LEVEL
aberrant concentration of naturally occurring esters of three fatty acids and glycerol in the liver; triglycerides are widespread in adipose tissue, commonly circulate in the blood in the form of lipoproteins, and are involved in the process of bidirectional transference of adipose fat and blood glucose with the liverower than normal concentration of triacylglycerols in the liver
Exact source: MP:0012778
